InterPro Predicted Protein Domain Annotations
Organism: Homo sapiens
Source: Harmonizome
Protein domains predicted for gene products based on sequence similarity to known domain signatures

## cAMP-dependent transcription factor ATF1
Genes: ATF1

## Ribosomal protein S23, eukaryotic/archaeal
Genes: RPS23

## Dihydroorotate dehydrogenase, class 2
Genes: DHODH

## Suppressor APC domain-containing protein 1/2
Genes: SAPCD1, SAPCD2

## DNA polymerase beta, palm domain
Genes: POLB, POLL, POLM

## Guanosine monophosphate reductase 1
Genes: GMPR, GMPR2

## Shugoshin, N-terminal
Genes: SGO1

## Serine/threonine-protein kinase OSR1/WNK, CCT domain
Genes: OXSR1, STK39, WNK1, WNK2, WNK3, WNK4

## Lipid transport protein, N-terminal
Genes: APOB, MTTP

## DNA-directed RNA polymerase, RpoA/D/Rpb3-type
Genes: POLR1C, POLR2C

## Transcription factor Otx1
Genes: OTX1

## Adenosine receptor
Genes: ADORA1, ADORA2A, ADORA2B

## Eosinophil peroxidase
Genes: EPX

## Calcium homeostasis modulator protein 3
Genes: CALHM3

## Mur ligase, central
Genes: FPGS

## Clathrin, heavy chain, linker/propeller domain
Genes: CLTC, CLTCL1

## Annexin, type III
Genes: ANXA3

## NACHT-associated domain
Genes: NLRP12, NLRP3

## Intracellular hyaluronic acid binding protein
Genes: HMMR

## Ribosome biogenesis protein Nop16
Genes: NOP16

## 1-phosphatidylinositol 4,5-bisphosphate phosphodiesterase delta-4
Genes: PLCD4

## Ribosomal RNA large subunit methyltransferase E
Genes: FTSJ1, MRM2, FTSJ3

## Spo11/DNA topoisomerase VI, subunit A, N-terminal
Genes: SPO11

## ATP-binding cassette subfamily A member 9
Genes: ABCA9

## Villin-like protein
Genes: VILL

## TATA box-binding protein-associated factor 1D
Genes: TAF1D

## RNA polymerase Rpb1, domain 1
Genes: POLR1A, POLR2A, POLR3A

## Ribosomal protein S3, conserved site
Genes: RPS3

## Paxillin
Genes: PXN, RAPH1

## Coiled-coil domain-containing protein 81
Genes: CCDC81

